# hypophosphatasia

Organism: Homo sapiens
Source: Rat Genome Database disease ontology annotations
Evidence codes: EXP inferred from experiment; IAGP association of genotype and phenotype

A syndrome characterized by disruption of mineralization of bones and teeth that has material basis in mutation in the ALPL gene on chromosome 1p36.12.

Genes annotated directly (5):
- COL1A1 (collagen type I alpha 1 chain): IAGP from ClinVar PMID:25741868
- ALPL (alkaline phosphatase, biomineralization associated): EXP from CTD PMID:27466191; IAGP from ClinVar; IAGP from ClinVar PMID:10094560; 118 more | susceptibility, IAGP PMID:8406453
- P2RX7 (purinergic receptor P2X 7): EXP from CTD PMID:27466191
- YARS2 (tyrosyl-tRNA synthetase 2): IAGP from ClinVar PMID:25638461
- CHD8 (chromodomain helicase DNA binding protein 8): IAGP from ClinVar PMID:25741868

Further genes annotated to more specific terms (1):
- COL11A2 (collagen type XI alpha 2 chain)

Identifier: DOID:14213
Synonyms: deficiency of alkaline phosphatase; hypophosphatasias
Parent terms: is a autosomal genetic disease; is a syndrome; is a metal metabolism disorder
Child terms with annotated genes: adult hypophosphatasia (1); infantile hypophosphatasia (2); childhood hypophosphatasia (1); Odontohypophosphatasia (1); Perinatal Lethal Hypophosphatasia (1)
